insulin secreting cell
Danio rerio, ZFIN single-gene phenotypes, by affected structure or process

Identifier: ZFA:0009101
Synonyms: insulin secreting cells
Parent terms: is a peptide hormone secreting cell
Child terms with annotated genes: pancreatic B cell (55)
Aspect: zebrafish anatomy

Genes whose perturbation gives this phenotype (1):
- fhl1b (four and a half LIM domains 1b): (increased distribution) m1018Tg; zf5Tg + MO1-fhl1b + MO2-fhl1b ZDB-PUB-160205-2; (increased distribution) zf5Tg + MO1-fhl1b + MO2-fhl1b ZDB-PUB-160205-2; (increased amount) zf5Tg + MO1-fhl1b + MO2-fhl1b ZDB-PUB-160205-2; 5 more

Further genes annotated to more specific terms (55):
pdx1, lsr, pax6b, ctrb.1, adamts9, hnf1a, gckr, tcf7l2, alms1, cdkal1, bhmt, chrd, zfand3, camk1da, pparg, ins, kcnj11, hhex, ildr2b, cdx4, mnx1, wnt2, zgc:153115, ide, notch2,
ltv1, socs4, cacna1c, pax4, zranb3, crb2b, nr4a1, prss59.1, hnf1ba, dachb, nog2, slc30a8, septin15, fitm2, srebf1, gck, lama1, thada, abcc8, pepd, hnf4a, wfs1b, glis3, bbs4, ankrd55,
bbs1, klhl42, tm4sf4, acvr1l, c2cd4a
